Organism: Candidozyma auris
Source: Gene Ontology annotations
Aspect: molecular function
Evidence codes: IEA electronic annotation

Genes annotated directly (1):
- B9J08_000719: enables, IEA

GO term: 5'-(N(7)-methyl 5'-triphosphoguanosine)-[mRNA] diphosphatase activity
Catalysis of the reaction: a 5'-end (N2,N2,N7-trimethyl 5'-triphosphoguanosine)-ribonucleoside in mRNA + H2O = a 5'-end diphospho-ribonucleoside in mRNA + 2 H+ + N7-methyl-GMP. Can also use (N7-methyl 5'-triphosphoguanosine)-ribonucleoside in mRNA as a substrate.
Identifier: GO:0140932
Synonyms: m(7)GpppN m(7)GMP phosphohydrolase activity; m(7)GpppX diphosphatase activity; m(7)GpppX pyrophosphatase activity
Parent terms: is a pyrophosphatase activity
